# regulation of myeloid cell differentiation

Organism: Gallus gallus
Source: Gene Ontology annotations
Aspect: biological process
Evidence codes: IBA biological aspect of ancestor; IEA electronic annotation

Any process that modulates the frequency, rate or extent of myeloid cell differentiation.

Genes annotated directly (3):
- MAFB (MAF bZIP transcription factor B): involved in, IBA
- RBM15 (RNA binding motif protein 15): involved in, IEA
- ZFPM1 (zinc finger protein, FOG family member 1): involved in, IEA

Further genes annotated to more specific terms (76):
CSF3, GPR137B, GPR55, LRRC17, NOTCH2, LEO1, POU4F1, TRIB1, HSPA9, RBFOX2, PTK2B, CD74, TRAF6, ETS1, FAM210B, MYC, QKI, CASP8, CNOT4, STAT3, MYB, EIF6, SCIN, FES, KDM1A,
INFG, FADD, ADIPOQ, IL34, A0A8V0YBI2, MED1, STAT1, HOXA5, FBN1, MEIS2, TESC, TNFSF11, LDB1, HMGB2, LOC419074, WDR61, POU4F2, IL12B, CDC73, TNFAIP6, HCLS1, MAPK14, PITHD1, DCSTAMP, INPP5D,
NCKAP1L, RARA, MEIS1, PRKDC, TGFB1, CSF1, CEBPB, FBXW7, CDK6, OCSTAMP, HSF1, FOXP1, TNFRSF11A, MTOR, ABCB10, RUNX1, ACVR1B, CTR9, PPARGC1B, PAF1, TM4SF19, BRD1, P4HTM, INHBA, DLK1,
FAM102A

Identifier: GO:0045637
Parent terms: is a regulation of hemopoiesis
Regulates: regulates myeloid cell differentiation
Child terms with annotated genes: regulation of myeloid leukocyte differentiation (44); negative regulation of myeloid cell differentiation (27); positive regulation of myeloid cell differentiation (45); regulation of erythrocyte differentiation (21); regulation of megakaryocyte differentiation (8); regulation of platelet formation (1)
